# UDP-N-acetylglucosamine diphosphorylase activity

Organism: Gallus gallus
Source: Gene Ontology annotations
Aspect: molecular function
Evidence codes: IBA biological aspect of ancestor; IEA electronic annotation

Catalysis of the reaction: N-acetyl-alpha-D-glucosamine 1-phosphate + UTP = diphosphate + UDP-N-acetyl-alpha-D-glucosamine.

Genes annotated directly (2):
- UAP1 (UDP-N-acetylglucosamine pyrophosphorylase 1): enables, IEA; IBA
- UAP1L1 (UDP-N-acetylglucosamine pyrophosphorylase 1 like 1): enables, IBA

Identifier: GO:0003977
Synonyms: UDP-N-acetylglucosamine pyrophosphorylase activity
Parent terms: is a uridylyltransferase activity
